GO term: deoxycytidyl transferase activity
Species: Aspergillus nidulans FGSC A4
Database: Gene Ontology annotations
Description: Catalysis of the insertion of a dCMP residue opposite a template abasic site in DNA.
Identifier: GO:0017125
Parent terms: is a nucleotidyltransferase activity
Aspect: molecular function
Evidence codes: IBA biological aspect of ancestor

Genes annotated directly (1):
- ANIA_03909 (putative DNA damage repair protein Mus42): enables, IBA
